Organism: Caenorhabditis elegans
Source: Alliance of Genome Resources curated wild-type expression (part 15 of 18)
Further genes annotated only to more specific terms: 1231

Genes expressed here, continued:
- ret-1: (L1 larva Ce, RNA in situ) PMID:12054525; (L1 larva Ce, in situ reporter) PMID:12054525; 11 more
- egl-13: (fully-elongated embryo Ce, in situ reporter) PMID:23671427; (fully-elongated embryo Ce, in situ reporter) PMID:17244357; 15 more
- rgs-5: (larva Ce, in situ reporter) PMID:15338614; (adult Ce, in situ reporter) PMID:15338614
- dhs-3: (Nematoda Life Stage, in situ reporter) PMID:22493183; (Nematoda Life Stage, in situ reporter) PMID:26196144; 2 more
- vha-8: (adult Ce, in situ reporter) PMID:16684534; (adult Ce, in situ reporter) PMID:15338614; 30 more
- F26A1.1: (adult Ce, in situ reporter) PMID:15338614; (larva Ce, in situ reporter) PMID:15338614
- mex-3: (blastula embryo Ce, immunohistochemistry) PMID:9367437; (2-cell embryo Ce, immunohistochemistry) PMID:8861905; 5 more
- glb-23: (L4 larva Ce, RT-PCR) PMID:17916248; (embryo Ce, RT-PCR) PMID:17916248; 5 more
- clec-266 (C-type lectin domain-containing protein): (Nematoda Life Stage, in situ reporter) PMID:20430011
- mir-76: (L2 larva Ce, RT-PCR) PMID:23599497; (adult Ce, in situ reporter) PMID:18981266; 16 more
- rhgf-2: (adult Ce, in situ reporter) PMID:22363657; (adult Ce, in situ reporter) PMID:15338614; 10 more
- lam-2: (Nematoda Life Stage, expression assay) PMID:31387941
- abts-4: (Nematoda Life Stage, in situ reporter) PMID:15814591; (larva Ce, in situ reporter) PMID:15338614; 1 more
- lev-11: (fully-elongated embryo Ce, in situ reporter) PMID:11676537; (L2 larva Ce, in situ reporter) PMID:11676537; 20 more
- apm-1 (MHD domain-containing protein): (adult Ce, in situ reporter) PMID:15338614; (larva Ce, in situ reporter) PMID:15338614; 1 more
- slr-2: (gastrulating embryo Ce, in situ reporter) PMID:18437219; (enclosing embryo Ce, in situ reporter) PMID:18437219; 8 more
- lin-14: (L2 larva Ce, western) PMID:11139502; (4-7 days post-L4 adult hermaphrodite Ce, in situ reporter) PMID:16373574; 20 more
- pgal-1: (Nematoda Life Stage, in situ reporter) PMID:29487130
- gcy-35: (Nematoda Life Stage, in situ reporter) PMID:29879119; (Nematoda Life Stage, in situ reporter) PMID:33005885; 1 more
- K09A9.6: (L4 larva Ce, in situ reporter) PMID:17848203; (L1 larva Ce, in situ reporter) PMID:17848203; 5 more
- mlp-1: (larva Ce, in situ reporter) PMID:21611156; (larva Ce, in situ reporter) PMID:15338614; 3 more
- tli-1: (larva Ce, in situ reporter) PMID:15338614; (adult Ce, in situ reporter) PMID:15338614
- syf-3: (adult Ce, in situ reporter) PMID:15338614; (larva Ce, in situ reporter) PMID:15338614
- smu-2: (Nematoda Life Stage, in situ reporter) PMID:15254247
- mec-17: (fully-elongated embryo Ce, in situ reporter) PMID:12124626; (adult Ce, in situ reporter) PMID:12124626; 1 more
- ify-1: (Nematoda Life Stage, in situ reporter) PMID:23578927; (Nematoda Life Stage, in situ reporter) PMID:22901814
- nol-16: (Nematoda Life Stage, in situ reporter) PMID:21611156
- cpt-1: (adult Ce, in situ reporter) PMID:15338614; (larva Ce, in situ reporter) PMID:15338614
- dnj-9: (adult Ce, in situ reporter) PMID:15338614; (larva Ce, in situ reporter) PMID:15338614
- srh-147: (adult Ce, in situ reporter) PMID:15338614; (larva Ce, in situ reporter) PMID:15338614
- cash-1: (adult Ce, in situ reporter) PMID:15338614; (larva Ce, in situ reporter) PMID:15338614
- ndk-1: (embryo Ce, in situ reporter) PMID:23900546; (adult Ce, in situ reporter) PMID:23900546; 3 more
- nhr-245: (Nematoda Life Stage, in situ reporter) PMID:22901814
- gld-1: (adult hermaphrodite Ce, RNA in situ) PMID:8948583; (blastula embryo Ce, immunohistochemistry) PMID:8948583; 10 more
- aex-4: (Nematoda Life Stage, in situ reporter) PMID:18852466; (L2 larva Ce, in situ reporter) PMID:18852466; 5 more
- trp-4: (Nematoda Life Stage, in situ reporter) PMID:16572173
- daf-5: (Nematoda Life Stage, in situ reporter) PMID:14681186
- sago-2: (Nematoda Life Stage, expression assay) PMID:36790166
- hpo-29: (adult Ce, in situ reporter) PMID:15338614; (larva Ce, in situ reporter) PMID:15338614
- W09G3.7: (larva Ce, in situ reporter) PMID:24098140; (adult Ce, in situ reporter) PMID:24098140
- pdi-6: (embryo Ce, RNA in situ) PMID:16854972; (adult Ce, in situ reporter) PMID:15338614; 2 more
- srab-7: (larva Ce, in situ reporter) PMID:15338614
- vig-1: (embryo Ce, western) PMID:18806471; (L4 larva Ce, western) PMID:18806471; 12 more
- rde-3: (Nematoda Life Stage, in situ reporter) PMID:22713602; (L1 larva Ce, in situ reporter) PMID:22713602; 4 more
- ncs-2: (Nematoda Life Stage, in situ reporter) PMID:34323215
- ten-1: (L4 larva Ce, in situ reporter) PMID:20497576; (L3 larva Ce, in situ reporter) PMID:20497576; 6 more
- pam-1: (Nematoda Life Stage, in situ reporter) PMID:12930831; (L4 larva Ce, in situ reporter) PMID:12930831; 9 more
- nhr-43: (adult Ce, in situ reporter) PMID:16777607; (adult Ce, in situ reporter) PMID:17244357; 10 more
- aptf-4: (L3 larva Ce, in situ reporter) PMID:17244357; (L2 larva Ce, in situ reporter) PMID:17244357; 4 more
- lin-31: (L1 larva Ce, in situ reporter) PMID:17244357; (L3 larva Ce, immunohistochemistry) PMID:9604932; 15 more
- sre-49: (adult Ce, in situ reporter) PMID:15338614; (larva Ce, in situ reporter) PMID:15338614
- ipla-1: (Nematoda Life Stage, in situ reporter) PMID:20668164; (larva Ce, in situ reporter) PMID:15338614; 7 more
- hch-1: (embryo Ce, RNA in situ) PMID:16854972; (comma embryo Ce, RNA in situ) PMID:8861940; 6 more
- rga-2: (adult Ce, in situ reporter) PMID:17537791; (Nematoda Life Stage, in situ reporter) PMID:17537791; 8 more
- noah-2: (Nematoda Life Stage, expression assay) PMID:28526752
- alr-1: (fully-elongated embryo Ce, immunohistochemistry) PMID:15790968; (L2 larva Ce, immunohistochemistry) PMID:15790968; 24 more
- str-168: (larva Ce, in situ reporter) PMID:15338614
- ced-9: (embryo Ce, immunohistochemistry) PMID:10688797; (Nematoda Life Stage, immunohistochemistry) PMID:10688797; 6 more
- wrm-1: (Nematoda Life Stage, in situ reporter) PMID:16077003; (Nematoda Life Stage, in situ reporter) PMID:26358719; 1 more
- dnj-20 (DnaJ homolog dnj-20): (larva Ce, in situ reporter) PMID:15338614; (adult Ce, in situ reporter) PMID:15338614
- cdk-9: (Nematoda Life Stage, in situ reporter) PMID:23903194
- pes-10 (Patterned expression site protein 10): (gastrulating embryo Ce, RNA in situ) PMID:7607073; (blastula embryo Ce, RNA in situ) PMID:7607073; 2 more
- pud-2.2: (Nematoda Life Stage, in situ reporter) PMID:23799143; (embryo Ce, in situ reporter) PMID:23799143; 2 more
- rrf-3: (larva Ce, in situ reporter) PMID:15338614; (adult Ce, in situ reporter) PMID:15338614
- fkh-4: (gastrulating embryo Ce, in situ reporter) PMID:12568714; (blastula embryo Ce, in situ reporter) PMID:12568714
- nstp-4: (larva Ce, in situ reporter) PMID:15338614; (adult Ce, in situ reporter) PMID:15338614
- wago-4 (Argonaute protein wago-4): (Nematoda Life Stage, expression assay) PMID:36790166; (Nematoda Life Stage, in situ reporter) PMID:29791857; 1 more
- lrk-1: (Nematoda Life Stage, in situ reporter) PMID:26853528
- rnt-1: (2-fold embryo Ce, in situ reporter) PMID:16226243; (2-fold embryo Ce, in situ reporter) PMID:11756550; 37 more
- syx-5: (larva Ce, in situ reporter) PMID:15338614; (adult Ce, in situ reporter) PMID:15338614; 1 more
- dcap-1: (adult Ce, in situ reporter) PMID:15338614; (adult Ce, in situ reporter) PMID:22180091; 8 more
- unc-15 (Paramyosin): (L2 larva Ce, immunohistochemistry) PMID:3320053; (L4 larva Ce, northern) PMID:2300580; 7 more
- dma-1: (L2 larva Ce, in situ reporter) PMID:22138642; (Nematoda Life Stage, in situ reporter) PMID:22138642; 9 more
- 21ur-5101: (L4 larva Ce, RT-PCR) PMID:18571451; (L1 larva Ce, RT-PCR) PMID:18571451; 2 more
- srh-128: (adult Ce, in situ reporter) PMID:15338614; (larva Ce, in situ reporter) PMID:15338614
- lgc-46 (putative ligand-gated ion channel 46): (larva Ce, in situ reporter) PMID:17612406; (Nematoda Life Stage, in situ reporter) PMID:27782882; 2 more
- nep-21: (adult Ce, in situ reporter) PMID:11223883; (larva Ce, in situ reporter) PMID:11223883
- ant-1.1: (embryo Ce, in situ reporter) PMID:19414600; (embryo Ce, in situ reporter) PMID:18498090; 12 more
- tres-1: (adult Ce, RNA in situ) PMID:16854972; (Nematoda Life Stage, in situ reporter) PMID:33320862
- eel-1: (Nematoda Life Stage, in situ reporter) PMID:28445732; (proliferating embryo Ce, RNA in situ) PMID:17537795
- K04F10.3: (Nematoda Life Stage, in situ reporter) PMID:17676955
- syx-6: (Nematoda Life Stage, in situ reporter) PMID:29959203; (larva Ce, in situ reporter) PMID:15338614; 1 more
- fipr-4: (Nematoda Life Stage, in situ reporter) PMID:36259463
- csp-2: (L4 larva Ce, RNA in situ) PMID:23505386; (Nematoda Life Stage, in situ reporter) PMID:19575016
- gip-2: (Nematoda Life Stage, expression assay) PMID:36395330; (Nematoda Life Stage, expression assay) PMID:30254025
- atf-4: (Nematoda Life Stage, in situ reporter) PMID:23692540
- ncr-2: (L4 larva Ce, in situ reporter) PMID:15509773; (L3 larva Ce, in situ reporter) PMID:15509773; 4 more
- Y73F4A.2: (adult Ce, in situ reporter) PMID:15338614; (larva Ce, in situ reporter) PMID:15338614
- kin-29: (dauer larva Ce, in situ reporter) PMID:11832225; (adult Ce, in situ reporter) PMID:11832225; 9 more
- gei-3: (adult Ce, in situ reporter) PMID:17244357; (L3 larva Ce, in situ reporter) PMID:17244357; 4 more
- dsb-2: (Nematoda Life Stage, immunohistochemistry) PMID:23950729; (Nematoda Life Stage, immunohistochemistry) PMID:23990794
- mbr-1: (Nematoda Life Stage, in situ reporter) PMID:16139210
- vps-18 (Vacuolar protein sorting-associated protein 18 homolog): (L4 larva Ce, in situ reporter) PMID:18923146; (L2 larva Ce, in situ reporter) PMID:18923146; 5 more
- F10C2.7 (Major facilitator superfamily (MFS) profile domain-containing protein): (L4 larva Ce, in situ reporter) PMID:17244357; (fully-elongated embryo Ce, in situ reporter) PMID:17244357; 5 more
- cpsf-2: (larva Ce, in situ reporter) PMID:15338614; (adult Ce, in situ reporter) PMID:15338614
- srx-97: (Nematoda Life Stage, in situ reporter) PMID:33397797
- rpl-17: (adult Ce, in situ reporter) PMID:15338614; (larva Ce, in situ reporter) PMID:15338614
- asb-2: (L2 larva Ce, northern) PMID:17223323; (L1 larva Ce, northern) PMID:17223323; 4 more
- cpx-1: (Nematoda Life Stage, in situ reporter) PMID:21215634; (Nematoda Life Stage, in situ reporter) PMID:21215631
- ZK899.2: (L4 larva Ce, RNA in situ) PMID:7581456; (L2 larva Ce, RNA in situ) PMID:7581456; 3 more
- his-33: (Nematoda Life Stage, in situ reporter) PMID:22901814
- gid-8: (larva Ce, in situ reporter) PMID:21611156; (larva Ce, in situ reporter) PMID:15338614; 3 more
- usp-39: (larva Ce, in situ reporter) PMID:15338614; (adult Ce, in situ reporter) PMID:15338614
- fkh-10: (L2 larva Ce, in situ reporter) PMID:12568714; (Nematoda Life Stage, in situ reporter) PMID:22901814; 4 more
- pros-1: (2-fold embryo Ce, in situ reporter) PMID:17244357; (2-fold embryo Ce, in situ reporter) PMID:23334499; 20 more
- nlp-15: (embryo Ce, in situ reporter) PMID:17612406; (larva Ce, in situ reporter) PMID:17612406
- aipl-1: (L1 larva Ce, in situ reporter) PMID:21551072; (1.5-fold embryo Ce, in situ reporter) PMID:21551072; 7 more
- cpna-5: (adult Ce, in situ reporter) PMID:11997343
- Y55F3BR.6: (Nematoda Life Stage, in situ reporter) PMID:33238119
- B0035.15: (Nematoda Life Stage, in situ reporter) PMID:21611156
- wrt-2: (fully-elongated embryo Ce, in situ reporter) PMID:10523520; (adult Ce, in situ reporter) PMID:10523520; 6 more
- tyms-1: (L3 larva Ce, northern) PMID:16145941; (dauer larva Ce, northern) PMID:16145941; 4 more
- W04C9.4: (Nematoda Life Stage, in situ reporter) PMID:21611156
- bigr-1 (HAD family phosphatase): (Nematoda Life Stage, in situ reporter) PMID:27984722
- C29H12.2: (adult Ce, in situ reporter) PMID:15338614; (larva Ce, in situ reporter) PMID:15338614
- tac-1: (Nematoda Life Stage, in situ reporter) PMID:26339988; (Nematoda Life Stage, in situ reporter) PMID:12956951; 3 more
- adk-1: (adult Ce, in situ reporter) PMID:15338614; (larva Ce, in situ reporter) PMID:15338614
- rplp-1: (Nematoda Life Stage, immunohistochemistry) PMID:15798199
- unc-73: (fully-elongated embryo Ce, in situ reporter) PMID:9529254; (Nematoda Life Stage, in situ reporter) PMID:16140983; 7 more
- iscu-1: (Nematoda Life Stage, in situ reporter) PMID:33527323
- sod-4 (Extracellular superoxide dismutase;Superoxide dismutase): (larva Ce, in situ reporter) PMID:15338614
- tofu-2: (Nematoda Life Stage, in situ reporter) PMID:31216475
- 21ur-1: (L2 larva Ce, northern) PMID:18571451; (L1 larva Ce, northern) PMID:18571451; 4 more
- atp-1 (ATP synthase subunit alpha, mitochondrial): (Nematoda Life Stage, immunohistochemistry) PMID:30146159; (larva Ce, in situ reporter) PMID:15338614; 1 more
- che-14: (comma embryo Ce, in situ reporter) PMID:10996790; (postembryonic Ce, in situ reporter) PMID:10996790; 6 more
- ucr-11: (Nematoda Life Stage, in situ reporter) PMID:21611156; (Nematoda Life Stage, in situ reporter) PMID:28644434
- lin-65: (Nematoda Life Stage, expression assay) PMID:30140741; (Nematoda Life Stage, in situ reporter) PMID:27133166
- gspd-1: (larva Ce, in situ reporter) PMID:15338614; (adult Ce, in situ reporter) PMID:15338614
- T10B10.4: (Nematoda Life Stage, in situ reporter) PMID:21611156
- gta-1: (Nematoda Life Stage, in situ reporter) PMID:21611156; (larva Ce, in situ reporter) PMID:15338614; 3 more
- eak-4: (Nematoda Life Stage, in situ reporter) PMID:16839187
- C36E8.4: (larva Ce, in situ reporter) PMID:15338614; (adult Ce, in situ reporter) PMID:15338614
- pqn-75: (adult Ce, in situ reporter) PMID:11997343; (L2 larva Ce, in situ reporter) PMID:11997343; 3 more
- cyd-1: (elongating embryo Ce, in situ reporter) PMID:10518501; (fully-elongated embryo Ce, in situ reporter) PMID:10518501; 1 more
- pbo-1: (3-fold embryo Ce, in situ reporter) PMID:21865588; (L3 larva Ce, in situ reporter) PMID:21865588; 4 more
- dylt-1: (Nematoda Life Stage, in situ reporter) PMID:17676955
- pqn-8 (Prion-like-(Q/N-rich) domain-bearing protein 8): (L1 larva Ce, in situ reporter) PMID:11997343; (L4 larva Ce, in situ reporter) PMID:11997343; 3 more
- bltp-2: (larva Ce, in situ reporter) PMID:15338614; (adult Ce, in situ reporter) PMID:15338614
- Y105C5B.19: (embryo Ce, in situ reporter) PMID:11997343; (adult Ce, in situ reporter) PMID:11997343; 5 more
- zmp-4: (Nematoda Life Stage, in situ reporter) PMID:30686527
- nst-1: (Nematoda Life Stage, in situ reporter) PMID:18725931
- srab-8: (adult Ce, in situ reporter) PMID:15338614; (larva Ce, in situ reporter) PMID:15338614
- idh-1: (larva Ce, in situ reporter) PMID:15338614; (adult Ce, in situ reporter) PMID:15338614
- mir-259: (L3 larva Ce, RT-PCR) PMID:23599497; (L2 larva Ce, in situ reporter) PMID:18981266; 11 more
- glb-11: (L2 larva Ce, RT-PCR) PMID:17916248; (L3 larva Ce, RT-PCR) PMID:17916248; 5 more
- rnf-145: (adult Ce, in situ reporter) PMID:15338614; (Nematoda Life Stage, in situ reporter) PMID:33370778; 1 more
- nhr-119: (embryo Ce, in situ reporter) PMID:17244357; (adult Ce, in situ reporter) PMID:17244357; 4 more
- klp-4: (adult Ce, in situ reporter) PMID:15338614; (Nematoda Life Stage, in situ reporter) PMID:22901814; 1 more
- msp-49: (Nematoda Life Stage, immunohistochemistry) PMID:15975936
- mam-8: (L4 larva Ce, in situ reporter) PMID:17244357; (fully-elongated embryo Ce, in situ reporter) PMID:17244357; 4 more
- D2030.2: (larva Ce, in situ reporter) PMID:15338614; (adult Ce, in situ reporter) PMID:15338614
- gstk-2: (adult Ce, in situ reporter) PMID:19663909; (L3 larva Ce, in situ reporter) PMID:19663909; 6 more
- grd-6: (adult Ce, in situ reporter) PMID:15338614; (larva Ce, in situ reporter) PMID:15338614
- inx-19: (fully-elongated embryo Ce, in situ reporter) PMID:17512411; (Nematoda Life Stage, expression assay) PMID:17512411; 7 more
- hrg-3: (3-fold embryo Ce, in situ reporter) PMID:21620137; (Nematoda Life Stage, in situ reporter) PMID:21620137; 9 more
- ahcy-1: (adult Ce, in situ reporter) PMID:15338614; (larva Ce, in situ reporter) PMID:15338614
- arl-8: (adult Ce, in situ reporter) PMID:20484575; (adult Ce, in situ reporter) PMID:15338614; 4 more
- hmit-1.2: (adult hermaphrodite Ce, in situ reporter) PMID:21679696; (Nematoda Life Stage, in situ reporter) PMID:21679696
- xbp-1: (embryo Ce, in situ reporter) PMID:15317844; (L3 larva Ce, in situ reporter) PMID:17244357; 10 more
- Y53G8AM.4: (adult Ce, in situ reporter) PMID:21740898; (L3 larva Ce, in situ reporter) PMID:21740898; 4 more
- mir-267: (L1 larva Ce, RT-PCR) PMID:23599497; (adult Ce, RT-PCR) PMID:23599497; 4 more
- alx-1: (Nematoda Life Stage, in situ reporter) PMID:17997305; (all stages Ce, western) PMID:9427532; 1 more
- bus-1: (Nematoda Life Stage, in situ reporter) PMID:19035336
- anp-1: (adult Ce, in situ reporter) PMID:15338614; (larva Ce, in situ reporter) PMID:15338614
- ceh-53: (larva Ce, in situ reporter) PMID:15338614
- ptl-1: (Nematoda Life Stage, immunohistochemistry) PMID:23525010; (larva Ce, in situ reporter) PMID:21611156; 9 more
- pqn-24: (L2 larva Ce, in situ reporter) PMID:17848203; (adult Ce, in situ reporter) PMID:17848203; 4 more
- htp-1: (Nematoda Life Stage, in situ reporter) PMID:29483514
- cdr-4: (Nematoda Life Stage, in situ reporter) PMID:18177893
- rpl-32: (larva Ce, in situ reporter) PMID:15338614; (adult Ce, in situ reporter) PMID:15338614
- dut-1: (adult Ce, in situ reporter) PMID:11997343; (embryo Ce, in situ reporter) PMID:11997343
- hcp-4: (Nematoda Life Stage, immunohistochemistry) PMID:11402064; (Nematoda Life Stage, immunohistochemistry) PMID:11402065
- hop-1: (adult Ce, expression assay) PMID:12411496; (L4 larva Ce, expression assay) PMID:12411496; 1 more
- sid-2: (Nematoda Life Stage, expression assay) PMID:35334227; (Nematoda Life Stage, in situ reporter) PMID:17563372
- rab-6.1: (L3 larva Ce, RNA in situ) PMID:7581456; (L2 larva Ce, RNA in situ) PMID:7581456; 5 more
- sod-3: (dauer larva Ce, in situ reporter) PMID:19056880; (Nematoda Life Stage, in situ reporter) PMID:18406553; 1 more
- W01A11.1: (larva Ce, in situ reporter) PMID:15338614; (adult Ce, in situ reporter) PMID:15338614
- aps-2 (AP complex subunit sigma): (larva Ce, in situ reporter) PMID:10901169; (embryo Ce, in situ reporter) PMID:10901169; 1 more
- egl-38 (Paired box protein 5 homolog): (3-fold embryo Ce, in situ reporter) PMID:17244357; (fully-elongated embryo Ce, in situ reporter) PMID:17244357; 3 more
- sorf-1: (Nematoda Life Stage, in situ reporter) PMID:26783301
- Y116A8C.19 (C3H1-type domain-containing protein): (L4 larva Ce, in situ reporter) PMID:17244357; (adult Ce, in situ reporter) PMID:17244357; 4 more
- Y54F10AL.1: (adult Ce, in situ reporter) PMID:15338614; (larva Ce, in situ reporter) PMID:15338614
- sta-2: (Nematoda Life Stage, in situ reporter) PMID:21575913; (L2 larva Ce, in situ reporter) PMID:21575913; 5 more
- sphk-1: (Nematoda Life Stage, in situ reporter) PMID:23223309; (Nematoda Life Stage, in situ reporter) PMID:30208318; 2 more
- his-74: (Nematoda Life Stage, expression assay) PMID:29636369
- daf-14: (all stages Ce, in situ reporter) PMID:10625546
- rhi-1: (all stages Ce, western) PMID:10583406; (all stages Ce, northern) PMID:10583406
- T23B12.6: (larva Ce, in situ reporter) PMID:15338614; (adult Ce, in situ reporter) PMID:15338614
- snn-1 (ATP-grasp domain-containing protein): (Nematoda Life Stage, in situ reporter) PMID:17115039
- osm-6: (elongating embryo Ce, in situ reporter) PMID:17244357; (L3 larva Ce, in situ reporter) PMID:17244357; 16 more
- rab-7: (Nematoda Life Stage, in situ reporter) PMID:28823680; (Nematoda Life Stage, in situ reporter) PMID:18351800; 2 more
- puf-8 (PUM-HD domain-containing protein): (Nematoda Life Stage, in situ reporter) PMID:19100255; (L2 larva Ce, in situ reporter) PMID:19100255; 6 more
- cdc-14 (Tyrosine-protein phosphatase cdc-14): (Nematoda Life Stage, in situ reporter) PMID:15247923; (embryo Ce, in situ reporter) PMID:11997343; 2 more
- chin-1: (Nematoda Life Stage, in situ reporter) PMID:19923324; (Nematoda Life Stage, immunohistochemistry) PMID:19923324; 2 more
- tkt-1 (transketolase): (larva Ce, in situ reporter) PMID:15338614; (adult Ce, in situ reporter) PMID:15338614
- sel-8: (larva Ce, in situ reporter) PMID:10884418; (Nematoda Life Stage, in situ reporter) PMID:10830967; 2 more
- tbcd-1: (larva Ce, in situ reporter) PMID:15338614; (adult Ce, in situ reporter) PMID:15338614
- hcp-1: (2-cell embryo Ce, immunohistochemistry) PMID:10545493; (Nematoda Life Stage, in situ reporter) PMID:22901814; 1 more
- tmem-39: (Nematoda Life Stage, in situ reporter) PMID:33531362
- rle-1: (adult Ce, in situ reporter) PMID:15338614; (larva Ce, in situ reporter) PMID:15338614
- dpy-13: (adult Ce, RT-PCR) PMID:8670866; (L1 larva Ce, RT-PCR) PMID:8670866; 3 more
- npr-22: (Nematoda Life Stage, in situ reporter) PMID:26949257
- bath-47: (larva Ce, in situ reporter) PMID:15338614; (adult Ce, in situ reporter) PMID:15338614
- hpo-11 (Protein kinase domain-containing protein): (larva Ce, in situ reporter) PMID:15338614; (adult Ce, in situ reporter) PMID:15338614
- srw-103: (larva Ce, in situ reporter) PMID:15338614; (adult Ce, in situ reporter) PMID:15338614
- mog-2: (Nematoda Life Stage, immunohistochemistry) PMID:21504747; (L4 larva Ce, northern) PMID:21504747; 6 more
- alh-9: (embryo Ce, in situ reporter) PMID:11997343
- tbx-7: (Nematoda Life Stage, in situ reporter) PMID:22901814
- cfh-1: (adult Ce, in situ reporter) PMID:15338614; (larva Ce, in situ reporter) PMID:15338614
- aqp-4: (Nematoda Life Stage, in situ reporter) PMID:17229810
- mett-10: (Nematoda Life Stage, in situ reporter) PMID:19752194; (Nematoda Life Stage, in situ reporter) PMID:19596901
- spd-2: (Nematoda Life Stage, in situ reporter) PMID:22901814; (L3 larva Ce, immunohistochemistry) PMID:15068791; 10 more
- oig-2: (L3 larva Ce, in situ reporter) PMID:21611156; (L3 larva Ce, in situ reporter) PMID:16458514; 7 more
- mbk-1 (Dual specificity tyrosine-phosphorylation-regulated kinase mbk-1): (L3 larva Ce, in situ reporter) PMID:12618396; (L4 larva Ce, in situ reporter) PMID:12618396; 8 more
- arx-3: (Nematoda Life Stage, in situ reporter) PMID:16049479
- pxd-1: (larva Ce, in situ reporter) PMID:15338614; (adult Ce, in situ reporter) PMID:15338614
- T07D10.3: (L4 larva Ce, in situ reporter) PMID:17244357; (L3 larva Ce, in situ reporter) PMID:17244357; 4 more
- srx-41: (adult Ce, in situ reporter) PMID:17244357; (L2 larva Ce, in situ reporter) PMID:17244357; 3 more
- tsp-8: (adult Ce, in situ reporter) PMID:15338614; (larva Ce, in situ reporter) PMID:15338614
- abt-5: (larva Ce, in situ reporter) PMID:15338614; (adult Ce, in situ reporter) PMID:15338614
- glh-1: (Nematoda Life Stage, immunohistochemistry) PMID:17699606; (L4 larva Ce, northern) PMID:8415696; 6 more
- hut-1: (Nematoda Life Stage, in situ reporter) PMID:19270184
- dli-1 (Dynein light intermediate chain): (Nematoda Life Stage, in situ reporter) PMID:21307258; (Nematoda Life Stage, in situ reporter) PMID:25778918
- trd-1: (Nematoda Life Stage, in situ reporter) PMID:25493563; (Nematoda Life Stage, in situ reporter) PMID:20442418
- dip-2: (Nematoda Life Stage, expression assay) PMID:30396999; (Nematoda Life Stage, in situ reporter) PMID:30396999
- lin-23: (Nematoda Life Stage, in situ reporter) PMID:15082545; (gastrulating embryo Ce, in situ reporter) PMID:15082545; 3 more
- coh-4: (Nematoda Life Stage, immunohistochemistry) PMID:25171895
- cyc-1: (adult Ce, RNA in situ) PMID:16854972
- sym-1: (Nematoda Life Stage, expression assay) PMID:32975517
- mekk-3 (non-specific serine/threonine protein kinase): (Nematoda Life Stage, in situ reporter) PMID:21611156
- M01E5.4: (Nematoda Life Stage, in situ reporter) PMID:21611156
- nhr-65: (L3 larva Ce, in situ reporter) PMID:17244357; (L1 larva Ce, in situ reporter) PMID:17244357; 4 more
- fem-3: (L3 larva Ce, northern) PMID:3384333; (adult hermaphrodite Ce, northern) PMID:3384333; 7 more
- ehn-3: (L1 larva Ce, in situ reporter) PMID:20026024
- ent-1: (adult Ce, in situ reporter) PMID:15371014; (L2 larva Ce, in situ reporter) PMID:15371014; 5 more
- egl-15 (Myoblast growth factor receptor egl-15;receptor protein-tyrosine kinase): (L3 larva Ce, expression assay) PMID:15601834; (L2 larva Ce, immunohistochemistry) PMID:15115754; 16 more
- C18F10.7: (larva Ce, in situ reporter) PMID:15338614; (adult Ce, in situ reporter) PMID:15338614
- ric-19: (2-fold embryo Ce, in situ reporter) PMID:12885562; (all stages Ce, in situ reporter) PMID:11029035; 6 more
- alg-1: (L2 larva Ce, in situ reporter) PMID:19627982; (L3 larva Ce, immunohistochemistry) PMID:22448270; 18 more
- pha-1 (F-box domain-containing protein;FTH domain-containing protein): (embryo Ce, in situ reporter) PMID:7607088; (gastrulating embryo Ce, in situ reporter) PMID:15196946; 9 more
- smd-1: (adult Ce, in situ reporter) PMID:15449707; (gastrulating embryo Ce, in situ reporter) PMID:15449707; 7 more
- spr-1: (Nematoda Life Stage, in situ reporter) PMID:12381669
- hmg-3: (Nematoda Life Stage, in situ reporter) PMID:22901814
- srb-7: (adult Ce, in situ reporter) PMID:15338614; (larva Ce, in situ reporter) PMID:15338614
- tmem-189: (adult Ce, in situ reporter) PMID:15338614; (larva Ce, in situ reporter) PMID:15338614
- arch-1: (Nematoda Life Stage, in situ reporter) PMID:26100902
- mif-1: (adult Ce, RT-PCR) PMID:11707322; (post dauer L4 stage Ce, RT-PCR) PMID:11707322; 6 more
- pdk-1: (Nematoda Life Stage, in situ reporter) PMID:10364160; (postembryonic Ce, in situ reporter) PMID:10364160; 1 more
- spot-1: (adult Ce, in situ reporter) PMID:15338614; (larva Ce, in situ reporter) PMID:15338614
- rig-6: (Nematoda Life Stage, in situ reporter) PMID:23123963; (embryo Ce, in situ reporter) PMID:23123963; 2 more
- lin-32: (Nematoda Life Stage, in situ reporter) PMID:24589937; (L3 larva Ce, in situ reporter) PMID:11003845
- vps-54: (Nematoda Life Stage, in situ reporter) PMID:21613545; (larva Ce, in situ reporter) PMID:15338614; 1 more
- srz-14: (larva Ce, in situ reporter) PMID:15338614; (adult Ce, in situ reporter) PMID:15338614
- sox-3: (larva Ce, in situ reporter) PMID:15338614; (adult Ce, in situ reporter) PMID:15338614
- dpff-1 (Zinc finger protein dpff-1): (Nematoda Life Stage, in situ reporter) PMID:28940692
- B0285.3: (larva Ce, in situ reporter) PMID:15338614; (adult Ce, in situ reporter) PMID:15338614
- nhr-132: (1.5-fold embryo Ce, in situ reporter) PMID:17244357; (adult Ce, in situ reporter) PMID:17244357; 8 more
- R151.1: (Nematoda Life Stage, in situ reporter) PMID:21611156
- atad-3: (Nematoda Life Stage, western) PMID:19888333
- ceh-45: (L3 larva Ce, in situ reporter) PMID:17244357; (L4 larva Ce, in situ reporter) PMID:17244357; 4 more
- col-178: (adult Ce, RNA in situ) PMID:16854972; (L3 larva Ce, RNA in situ) PMID:16854972; 4 more
- shc-1: (adult Ce, in situ reporter) PMID:18832074; (adult Ce, in situ reporter) PMID:15338614; 6 more
- C08F11.1: (adult Ce, in situ reporter) PMID:15338614
- ceh-32 (Homeobox protein ceh-32): (Nematoda Life Stage, immunohistochemistry) PMID:11476572; (L2 larva Ce, in situ reporter) PMID:17244357; 11 more
- dpy-30: (all stages Ce, northern) PMID:7588066; (embryo Ce, RNA in situ) PMID:7607073
- cul-2: (L2 larva Ce, immunohistochemistry) PMID:10587644; (L4 larva Ce, immunohistochemistry) PMID:10587644; 12 more
- math-33: (Nematoda Life Stage, expression assay) PMID:32338603; (Nematoda Life Stage, immunohistochemistry) PMID:23209443
- tba-2: (embryo Ce, northern) PMID:8263934; (L2 larva Ce, in situ reporter) PMID:8263934; 10 more
- osm-12: (larva Ce, in situ reporter) PMID:15338614; (L3 larva Ce, in situ reporter) PMID:14520415; 11 more
- sup-12: (Nematoda Life Stage, in situ reporter) PMID:15545320; (adult Ce, in situ reporter) PMID:15338614; 1 more
- unc-13 (Phorbol ester/diacylglycerol-binding protein unc-13;Protein kinase C): (Nematoda Life Stage, immunohistochemistry) PMID:16624912; (Nematoda Life Stage, in situ reporter) PMID:23951547; 4 more
- B0228.7: (embryo Ce, in situ reporter) PMID:7581455; (adult Ce, in situ reporter) PMID:15338614; 1 more
- asah-1: (larva Ce, in situ reporter) PMID:15338614; (adult Ce, in situ reporter) PMID:15338614
- C24A3.2: (Nematoda Life Stage, in situ reporter) PMID:21611156
- bus-18: (Nematoda Life Stage, in situ reporter) PMID:20668164
- pgph-2 (Phosphoglycolate phosphatase): (adult Ce, in situ reporter) PMID:15338614; (larva Ce, in situ reporter) PMID:15338614
- nhr-179: (L2 larva Ce, in situ reporter) PMID:17244357; (fully-elongated embryo Ce, in situ reporter) PMID:17244357; 4 more
- mir-240: (L4 larva Ce, RT-PCR) PMID:23599497; (L4 larva Ce, northern) PMID:12672692; 7 more
- farl-11: (Nematoda Life Stage, in situ reporter) PMID:27510976; (Nematoda Life Stage, in situ reporter) PMID:17676955
- hrpf-1: (Nematoda Life Stage, in situ reporter) PMID:12906792
- hil-6: (all stages Ce, immunohistochemistry) PMID:11245572; (Nematoda Life Stage, immunohistochemistry) PMID:11245572
- smoc-1: (bean embryo Ce, in situ reporter) PMID:30518528
- znf-207: (adult Ce, in situ reporter) PMID:15338614; (Nematoda Life Stage, in situ reporter) PMID:28553202; 1 more
- msp-64: (Nematoda Life Stage, immunohistochemistry) PMID:15975936
- chs-1: (Nematoda Life Stage, in situ reporter) PMID:17869112; (adult Ce, RT-PCR) PMID:11589574; 2 more
- oct-1: (adult Ce, in situ reporter) PMID:15338614; (larva Ce, in situ reporter) PMID:15338614
- mir-784: (adult Ce, in situ reporter) PMID:18981266; (L2 larva Ce, in situ reporter) PMID:18981266; 3 more
- heh-1 (Putative protein heh-1): (larva Ce, in situ reporter) PMID:15338614; (adult Ce, in situ reporter) PMID:15338614

Structure: C. elegans anatomical entity
An anatomical entity of the nematode Caenorhabditis elegans.
Identifier: WBbt:0000100
Child terms with annotated genes: Cell (4923); Functional system (5725); Anatomy (5205); Nucleus (8)
